Organism: Homo sapiens
Source: Enrichr library Rummagene signatures
Set type: gene sets mined from supplementary tables of open-access papers
Resource: https://rummagene.com/

Labelled up (1787):
UBOX5, B4GALT5, TRIM56, TLK1, SH3KBP1, PIK3R5, PPP1R18, COBL, ANKRD49, KANSL1, ARSA, HGS, RAB18, CSTB, EFNA1, PWP2, METAP2, PXDC1, G3BP1, DKK3, SLC9A1, ANXA2, ORAI2, USP31, AGRN,
HAL, SLC1A7, SESN2, MED13, CTSL, CMTM4, SMOC1, KCTD12, SLC11A2, BCAR3, MT-CO1, CRYBG1, EBF1, PITPNM1, PDE4B, MTPN, RABGEF1, FMN1, STAT5A, CPSF2, NDRG3, ATAD3C, VCP, SCUBE3, PSG4,
MAP3K6, FLYWCH1, GNPTAB, DLL1, XPO4, ITGA2, EIF4EBP1, PIM2, EIF3CL, ANKRD28, GEMIN5, AGPAT5, ALOX12B, KCNK3, RDH11, HNRNPF, ARID1A, MYO1G, NPTN, DNM1L, HMGB1, RDH13, FBXO45, PTPRJ, NTN4,
RFX5, ZC3H3, VEZF1, TEX26, CSF1, PIGQ, PIK3CD, RADIL, ARHGEF7, PPP1R11, GSE1, MAPK1IP1L, RALB, ABL2, WDR75, NOD2, YTHDC1, WASHC4, RNPEPL1, ATP2B1, ADPRS, HIVEP2, RASA1, FBXO38, KDELR2,
FGFR2, PLET1, NINJ1, FAM114A1, HAPLN4, KHK, LRRC58, IL15RA, SLC39A13, ACVR1B, ZRSR2, SMAD5, LARGE1, RETREG2, ZBTB7A, QTRT2, KDM7A, CYRIA, TMOD3, PTPRE, MOB1A, PRG4, HECTD1, AKAP11, SLU7,
FBN1, NFE2L1, SEC16A, EMB, CD24, FYN, SPRY2, TASOR2, EIF5AL1, NMD3, SH3BP4, TCP1, MTSS2, WDR77, ANXA8L1, NEDD4L, TMSB10, GOLGB1, MBD1, RNF19A, FAM20C, TAP2, EML1, ZNFX1, DYNC1LI1,
SLC30A6, DDX47, GP1BB, NT5E, ATP13A3, ARPC5, ABCE1, CAV2, ABTB2, PCSK6, TMEM51, CXCL5, TNFRSF21, TATDN2, CLCN5, KLHL24, PDGFA, RPS6KA2, ATP1B1, TEAD1, ITM2A, CDR2, UBE2Z, PLEKHA1, HIPK3,
CCBE1, PTPN14, WFIKKN2, MINPP1, ASXL1, KLHDC2, EIF5B, RNF24, SF3B4, ATP10A, NFXL1, EHD3, GRAP, RBM19, NCLN, TAB2, PRSS56, PAPPA, DCAF10, GPHA2, CHST2, SEMA3E, APRT, CCT4, CNOT6,
DAPP1, EPC2, USP4, SMNDC1, ASNS, CDC42SE2, SLCO5A1, TWNK, CNOT7, ZSWIM6, RBBP5, RAC1, SMYD5, ITGA3, TPBG, ABCF2, CCDC186, DTWD1, PTGES3, LPGAT1, HARS1, SLC25A45, GAR1, TBL3, JADE2,
TMEM123, PGS1, TEAD4, RSPRY1, TIMM23, AKNA, PRDM6, KDELR1, SEC61A1, PPP2R5A, SLC1A1, HIVEP1, GPC3, LITAF, DLST, HNRNPA0, DLC1, GALNT3, CALU, LRRC8B, AK3, UBE2G2, QRICH1, FAM91A1, SRC,
SAP30BP, RAPGEF5, DCAF13, PSG6, SMAD4, ITGA5, EEF1E1, CCNE2, PHF13, IL4I1, ENDOD1, SUCO, SEC14L1, PLCD1, ALG9, SH3TC2, MT-ND5, SEPTIN5, LY75, STC2, ATF5, CEPT1, MR1, CAPN2, TBX3,
TIMM23B, DNAJB9, CTSV, EZH1, E2F4, MLLT6, TMEM63B, XPO5, GNL3, FBXL3, LIFR, LPAR1, MFHAS1, CCM2, PRKCA, NMNAT2, AGPAT4, BSN, AMPD2, CTSD, HMGA2, PCBP1, LANCL2, PES1, SLURP1,
NBAS, DDX10, SYNGR2, PLPP1, GOSR2, FXYD5, LRATD2, EGFR, SPRYD3, PABPC3, FNDC5, TTI2, LSM11, MYO10, CHMP7, EXOC3L4, UCK2, CYB5R3, SOCS5, ZYG11B, TSPAN8, SERTAD2, WDR36, RAB10, FMNL3,
RCAN1, MACROH2A1, COMT, CLUH, CHMP1B, ELL2, SRGAP1, HPRT1, IGSF9B, DCAF12, ELAVL1, UBE2F, PLAA, BTG1, MMP12, RRN3P2, WDR12, OTOR, SPCS3, AMOTL1, NBL1, PSMC2, ADGRG2, USP8, KIFC3,
EIF3C, RRP7BP, GJA1, SNCG, CPT2, TMF1, USPL1, EMP3, SENP6, ANKIB1, G0S2, TRAPPC4, USO1, TFG, MTCL2, UQCRC1, RREB1, IPPK, ASPNAT, GCH1, ARHGAP21, SPIRE1, UBE2NL, CXCL1, NOS1,
ERAP1, TEX2, RBM15B, PITRM1, LRRC32, COL15A1, TMEM131L, PYGB, IL1RAP, PDLIM4, BAG2, RANGAP1, RPL36A, PTGES, ATP9B, ZBTB39, TMED5, UBE2L3, DDX21, CAMK1D, UCMA, SHF, PSEN1, ANXA11, FLRT2,
ABI1, RNF103, NUMB, RPN1, SHQ1, ZC3H12A, TXNRD1, SULF1, TIMP1, AGPAT2, MT-ND4, SCFD2, IREB2, MMP2, SCAF8, DNAJA2, ABHD1, CXCL16, TRIM27, NOTCH2, SOAT1, CAPG, PLAU, SLC20A2, CRLF1,
TBC1D10A, SYN1, ASTN2, ELF1, LEO1, DDIT4L, MINDY1, IFNGR2, AIG1, CS, SYNPO2, BCL6, SLC25A46, SLC7A2, SLC38A1, TMC8, IRAK2, MSANTD3-TMEFF1, MED19, PTPRF, USP7, NADK, PDE8A, INTS13, GXYLT2,
OAF, PCK2, DDOST, TXN, IL1R1, PTX3, PEAK1, TGFB2, GRAPL, MYO9A, CD83, AP2S1, KANSL3, MELTF, HAX1, ZMIZ1, FRMD4A, CHCHD2P9, DDN, TOMM5, IQGAP1, PRSS23, EIF2AK4, FAT4, SLC2A10,
IFITM2, TEX10, RHOF, SQSTM1, SOS2, RAP1BL, DYNC1LI2, WDR3, PCNX1, TAPBP, ARHGEF5, ABCC1, SOAT2, CCN2, TRAF6, SLC7A11, EEIG2, PPM1H, GSR, SAMD5, LARP1, CYP27B1, ZC3H12C, PDCD6IP, JAG1,
SELENOI, MRPL45, ETS1, AOC3, UBQLN1, LAMC1, MRPS2, PRKAR1B, FDFT1, NRXN2, CRYAB, THOC6, RBFOX1, SMAP2, TGFA, PPARG, PIP4K2A, TLE3, DLD, CD82, PPTC7, LANCL3, CUBN, LBP, UBIAD1,
HNRNPUL2, COX4I2, LRRC61, RHOU, SH2D4A, IPO7, PLAGL2, UBE2N, CAV1, TSPAN3, IKBKE, ERG, WWTR1, LGALSL, SLC7A8, SAMHD1, AMER2, PDGFRA, DNAJC5, ICOSLG, JDP2, ARMC1, PTGES3L-AARSD1, PIAS2, NOS2,
HERPUD2, PPP4R2, IGSF3, UBXN7, PPP4R3A, ACSL4, FAT1, UNC80, SYVN1, ARHGEF17, LHFPL2, PPARD, NUP93, NSD2, PWP1, ARPC2, CHMP4BP1, TPM1, FOXO1, NRG2, LIN7C, NUP88, MT-CO3, ARHGAP35, PAMR1,
PCDH10, UBE2I, POM121, MARCHF3, KLHDC3, IL4R, SLC16A1, CPXM2, RARS2, RNF111, BATF3, GPR27, SOD2, RAD54L2, VPS54, FBXW11, POLH, MAP4K4, YARS2, EPRS1, UHRF2, MB21D2, CAST, NOC3L, LIMA1,
SH2B3, CAPN1, OGA, ZDHHC3, ROBO1, PSME3, MYBBP1A, DAGLA, MYO1E, VAT1, CDK12, CDKN1A, PRKCE, SHB, BAZ1A, KIF21A, SEMA4B, RBPMS, RIPK2, GOLT1B, SLC38A7, IRF4, IRX3, HIVEP3, GNB4,
EIF6, DNAJA3, INO80D, TMEM106C, PSG8, S100A6, SLC20A1, DIO2, CPEB2, EIF4G2, DAAM1, SLC43A3, NFE2L2, RAB20, GON4L, NOL9, PUM1, SCO2, IER3IP1, CYFIP1, TTC39C, ACOT7, GTF3C4, GRPEL2, DAZAP2,
PLOD1, EMILIN1, CCNYL2, DHCR24, IRAK3, SSR3, GOLPH3L, RNASE4, MAB21L3, COL6A3, NFATC1, IL33R, TIAM2, EPAS1, CDK5R1, SIAH1, RGMA, RND1, ANKHD1-EIF4EBP3, MTMR6, LRRC8D, PTBP1, NMT1, POM121B, SLPI,
PRRX1, BCAN, CKAP4, RAB8A, C3, STN1, BAIAP2L1, SUMO1, PODXL2, BTD, NSUN2, CGNL1, NLRP3, LRCH1, FYTTD1, NUP54, PDPN, GLIS3, CSTF2T, OSBPL11, MFAP2, TCN2, TPCN1, SPRYD4, MRPS27,
DEGS1, FAIM, UBTF, CCAR2, ABHD2, EIF3G, NFKB1, FMNL2, NIFK, IL36A, GNAI3, ROCK1, ATF6, UQCRFS1, TMEM184B, NTM, GALNT4, NAA20, LONRF1, CHEK1, MCFD2, NCOA6, FGF9, ABR, CAP1,
UBA3, OLFML3, RAP1B, LARP4, FOXK2, PCDHGC4, KIF26B, ISG20L2, B4GALT1, AQR, PSG9, CFL2, PPRC1, LMO4, DNAH10, TSPO, ZFYVE1, VPS37A, BROX, DYNC1H1, VPS35, GLIS1, RAB32, PALM2AKAP2, CXCL14,
GPALPP1, HS2ST1, MARK1, DCBLD2, UBE2J2, COL8A2, GNA14, CPSF7, PSMA4, TRPM6, UPP1, UGDH, SUN2, PSG7, EIF4G1, PAK2, UBE2J1, FBRS, LSAMP, RIBC1, DNAJB4, PTPN12, E2F3, RERE, CXCL3,
SLCO2A1, PIK3CB, SLC66A2, MOGS, SQLE, NDFIP2, SMG8, BCAT1, TLNRD1, RRP36, B3GNT2, NRP2, FRAS1, TGM1, SHMT2, RAD23B, NARS1, QSOX2, PSMD1, ZHX2, ETV6, IER3, PHLDB1, RIC8A, HK2,
SEPTIN10, BCL2L1, MT-ND1, AOC2, CD9, PUM3, ABRAXAS2, OSMR, FAM219A, VIPR1, ZC3HAV1, NGF, RPS6KA3, DHRS3, ABCF2-H2BK1, RBM34, MBOAT1, AARSD1, ARMC5, COL28A1, GYS1, SYNCRIP, TGIF1, ROR1, MUSK,
PTGS2, KCNK10, LHFPL6, ARID5B, MRPL12, ARHGAP22, SREBF2, SLC28A3, ADRM1, MESD, MXD4, CUL3, SLC71A1, CYFIP2, ZC3H15, SF3A2, NCKAP1L, CACNG4, PLEC, ACAN, GAPVD1, PENK, PXN, MCRS1, AFG3L2,
LDLRAD3, TADA3, DLGAP4, RASSF8, ZEB1, PRMT2, KPNB1, RNF19B, MECP2, IL13RA1, GORASP2, KTI12, TAX1BP1, AEBP2, ITGA9, PLSCR1, IFI35, CTNNA1, IRS1, ATF2, AMZ2, PERM1, TXNL1, TRAPPC6B, PHRF1,
ZC3H18, PLA2G4E, B3GALNT1, MBNL2, SLC6A9, WBP1L, ADAMTSL4, SLC26A7, BPNT2, MINK1, ANXA8, CSNK2A2, IL31RA, TNS3, SLC7A7, CR2, FLII, PDIA5, EMC6, RLIM, PCF11, SLC35F1, CSGALNACT1, KIF3B, MTAP,
SLC35F5, CNEP1R1, TCP11L2, MDH2, CABLES1, CHST7, MT-ND4L, CREB1, ARL6IP5, HR, DDR2, TBC1D15, BZW1, NOP14, PATL1, GAB1, CHADL, RNF182, YPEL2, NFKBIL1, RAI14, MED13L, SLC61A1, RAB35, PVR,
PLEKHA6, BLZF1, MYDGF, YWHAG, VPS36, GARIN3, KCTD21, TM4SF1, DHX15, WAC, CEBPZ, SIPA1L1, SMIM3, AIDA, ITCH, IL6ST, TLN1, SYT7, KRT36, RAPH1, EMP1, GDNF, LRIG1, MECOM, PITPNC1,
LOXL4, AQP9, NIBAN1, GFPT2, TMBIM1, HIF1A, CREB3, RNF7, CLTA, TIMM10, PGD, NPC1, TMEM158, PON2, GAB4, PABPC4, WDR48, PRDM4, CHD7, C1GALT1, BMPR2, POLR1B, DNAJC16, FBXO28, SPATA2,
HS3ST3B1, MUSTN1, SEPTIN9, FIP1L1, SIPA1L2, FGF2, ENPP4, ATXN2L, AGGF1, TPM3, COPS8, RMND5A, CNBP, CRYBG3, DOCK10, PSG3, GNG5, EIF2S2, ANO6, LUM, EFHD2, MAML2, FOXP4, SPCS2, CEACAM1,
SRGAP3, TAF4B, CHCHD2, EYA3, ZKSCAN3, CTTN, C1QTNF1, TLE4, TGFBI, UBE2D3, ETV3, SMURF1, FKTN, EDC4, ZCCHC24, CPNE1, MTX2, ELOVL6, LCAT, RAB31, ITGAV, FGFR1, MT-ATP8, RDH14, RAB8B,
CHST11, DHX40, CSF2, MARCHF9, KCNK5, AFF3, LPCAT1, GRK2, TJP2, RBBP6, RANBP1, UBE3A, SFT2D1, BRD1, GRWD1, EXTL1, METAP1, ARL15, MYADM, FOXS1, SLC1A4, CHST14, ARHGAP17, GHITM, HBP1,
CMTM3, ARF6, RRAS2, FMR1, ENC1, ESM1, BCOR, WIF1, DKC1, HFE, CCT5, ZC3H4, VPS13D, NACC1, KCNQ4, GFRA1, IGF2BP3, EMP2, UBE2L5, GLRX, POM121C, CHIC2, ANKFY1, PPP1R10, C4A,
TCERG1, PLXNA1, PAFAH1B2, POU2AF3, KCNK1, PITPNB, ATP6AP1, TMEFF1, TXNDC9, MGAT2, GNG5B, BID, STBD1, WAPL, RBBP8, RPL36AL, KDM1B, XPOT, PDGFB, CACNA1D, SERPING1, ADAM19, CCT3, TRIO, MRAS,
EIF5A, MFN1, PLXND1, GLCE, STK10, PMP22, TNFRSF11B, XYLT1, YY1AP1, YES1, TMEM43, MMP3, KLF3, CHPF2, TMEM100, SLK, TMEM47, EHD2, RHNO1, RARS1, SERPINF1, UGT1A7, DUSP10, MAMLD1, KLF5,
RAP2C, RAD21, GCNT1, TNFAIP1, NCKAP1, KIF5B, WDR5, LURAP1L, TRAF2, HK1, RANBP2, CD44, MID2, UGT1A9, NEURL3, NOP9, ANK1, NCSTN, PLEKHB2, AGFG1, GPR68, SLC7A1, FXYD3, UGT1A8, ELK3,
EIF3D, GSPT1, ARHGEF10L, SEMA7A, SLC1A5, ADAMTS5, STAU1, POC1B-GALNT4, MGAT4B, EIF4A1, UTP6, DPY19L1, CDK6, PDE1B, SORBS3, SAV1, RNF144B, CGREF1, S100A13, ETF1, MYLK2, YPEL3, KCTD10, LY75-CD302, STARD4,
MAP7D2, ITPRIPL2, MET, MDFIC, FAM180A, ATG14, OGN, GPN2, CEP76, SLC49A4, TOMM40, SLC39A9, TMA16, RBMS1, MOXD1, SETD5, RAB11FIP5, TLL1, PREP, TGFBR2, NOCT, TOMM70, CNOT6L, LPIN2, TNPO3,
CLIC4, YTHDF1, ATP11C, IPO5, SASH1, ACAP2, ADAM10, SYNE2, EEIG1, ELOVL7, MAN2B1, TM9SF4, PRR13, BRD4, MIOS, SLC14A1, CLNS1A, FBXO7, RAP2B, CAND1, NUP153, PREB, USP10, SFR1, EIF1AD,
SYDE1, SEC24D, TOLLIP, PPP3CB, USP24, TTC9, PPM1L, DBI, ARSG, ALCAM, HSPA13, NPR3, S1PR1, NUCLEOLIN, DIP2C, UGT1A10, CHMP4B, ARSJ, ACTR3, RHBDD1, NOP16, SRP54, MTPAP, LGALS3BP, SCARB2,
TXNRD3, MATN4, VSIR, ITGA6, SLC7A6, HOMER2, SCN1B, ZPR1, UBAP2L, TNFRSF1B, LGALS3, LRRC59, HSPBAP1, VPS25, AKAP10, VLDLR, IBTK, ITGB3, ZBTB46, LPCAT3, CIC, TIAM1, MARK4, KANK1, NDST2,
PRXL2B, ACTR2, BEAN1, MIER2, HM13, SRPRA, HACD2, LLPH, ST3GAL1, EPN2, CPD, RHO, SH3PXD2B, YTHDF2, PLIN3, ST6GAL1, CLINT1, ACBD3, ELP5, ANP32B, TPD52L2, HYCC1, GCLM, HSPA9, PCDH1,
FGF7, TSHZ1, NIP7, BMPER, CCNYL3, PPAN, MYOF, RSL1D1, LNX1, TNFAIP2, VPS4B, ROCK2, POLR1D, ERGIC2, TENT5A, SMAD1, SV2C, MSL2, MMP10, KDM2A, MT-ND2, FAS, S100A11, LRRC17, RCC1,
AHCTF1, VCPIP1, CDC42EP3, RXRB, MMP28, MAX, RRP7A, SYS1, ATOSB, PKP4, AMMECR1L, ASAH1, TLR2, LIMCH1, KALRN, RHOG, BLOC1S2, CNNM2, PANK3, COL6A1, C4B_2, TMEM154, SEMA4A, PPAN-P2RY11, SEC11C,
ZZZ3, TBX6, LARP4B, RRN3, MT-ND6, TLCD3A, HMGA1, CDSN, POR, ATP1B2, KCTD4, C4B, MYO19, MEX3C, FBXO32, ELOVL1, ZSWIM8, PHC2, TACC2, PSMA6, MYBPH, EFNB1, CMIP, CACNA1A, ZNRF1,
JAK1, FLNB, TM9SF3, DOK4, PARP12, SLC30A4, MT-CO2, SH3PXD2A, ERG28, TMEM214, SFSWAP, CNOT12, ARF1, WIPI2, CCNYL1, FADS3, PIP4P2, FTCD, CD99L2, DUS1L, SLC39A2, MICOS10-NBL1, CEACAM7, MAPK6, CEACAM6,
INTS5, VDAC3, SPRED2, SYK, DHX37, FAM133A, NCOR2, YBX3, SLC35B4, FNDC3B, NOC2L, ZSWIM4, LMAN2, PKN3, RAN, BAK1, TRAF1, ZCCHC18, PIGM, S100A4, DST, NECTIN3, NSG1, ME1, N4BP1,
WDR1, RAB11FIP1, CPM, BIRC6, ARHGAP44, LAS1L, MCAT, CYP7B1, ARSB, MEDAG, SCHIP1, DDX6, ARF5, SF3B5, NSFL1C, RASAL2, COL5A3, LTBR, GNG2, PTGFRN, PLOD3, ANKHD1, NUMBL, MAN2A1, QKI,
CAMSAP1, CTBP1, MGLL, GIT1, RIN2, CSPG4, CREB3L1, GUCD1, MAML1, WDR83OS, HIPK2, ANKRD13C, REV3L, TOR1B, COL4A5, RETREG3, GNA13, S1PR2, AMMECR1, DPH7, TAOK3, RAP1GAP2, ENTPD4, NOP58, TRPV4,
MOB3B, UTP4, HEATR5A, ACTN4, RAB5B, STAT5B, CEACAM5, DUSP22, WDR25, PLEKHA5, CLCF1, RAB3GAP2, SPRED1, ESF1, GSDME, RNF4, STRAP, CXCL6, CRLS1, PIEZO1, SHROOM4, GPC1, SLC38A2, PSMD7, SCARA5,
CTIF, CISH, COL4A6, PSG1, JAGN1, NAV1, ZRSR2P1, HOMEZ, UTP23, MARCHF6, M6PR, ZKSCAN4, LARP1B, SMG1, SCIN, IFITM3, PSAT1, BMP6, PLEKHN1, WNT10B, TMEM115, ERBB4, TTYH2, TBX15, AKAP13,
FAM133B, RAB11FIP4, FGD5, ARPC1A, PTP4A2, RBX1, PPP1CC, LOX, SLC4A8, NHLRC2, CEP85, ARHGAP1, RGS16, SLC22A23, IMP4, GABPB1, EHD1, KLK8, MAP2K3, SMOX, RAMP2, PSMD4, BOD1L2, CP, PACSIN2,
TEX264, SF3B3, IGF2BP2, CBLL1, ADGRA3, NEK1, PRMT5, INO80, PTTG1IP, A4GALT, KRT13, UQCRFS1P1, TXNDC5, PHTF1, NOD1, COX8A, CDC42BPB, SLC22A4, MVD, CDO1, SERP1, ARPC1B, SON, RRAS, NHP2,
CHD5, UBE4B, NUP62, RNF213, SNX9, IL36R, PLPBP, TRMT44, CDV3, S100A10, GSAP, FGF18, MKRN1, JTB, WNT11, BOD1, CAPN15, SHISA6, HAS2, CD47, ACVR1, FJX1, EAF1, TMEM11, TRIM35,
IGF2BP1, SNRPA1, ZDHHC5, STAT6, CDK16, MID1IP1, KCMF1, SMAP1, COQ4, CHCHD4, BCL10, SBDS, JAK2, LCN2, ERN1, XBP1, B4GAT1, BPIFC, GPRC5B, RHOJ, ARHGEF2, WDR55, COA5, PDE1A, PTPN23,
RIPOR1, ARHGAP5, SFT2D2, TNIP1, FAM120A, BACE2, EIF4E3, NUP160, PUM2, DSE, PTPMT1, MICALL1, TSR1, CD14, NDRG1, ICAM1, RHOC, DCUN1D5, EEA1, CARD19, EIF2S1, IDO2, CRK, ASB6, EIF4E2,
S100A16, BICD2, FTSJ3, PTGR3, RAB5A, MMP13, IRX5, ARL8A, COL6A2, MSN, TRIM47, DOK5, PABPC1, APOBR, TAFA5, SAMD4B, FBXO30, CDC42SE1, LPP, STX11, PAFAH1B1, LTBP4, KPNA3, FOXK1, STX6,
RAB12, DERL2, ZCCHC12, PPFIBP1, FAM222B, NGEF, CCL5, SHOC2, NPLOC4, NRF1, B3GNT9, HAO1, SDC3, MICU1, CXCL2, PEX5, TNFAIP8, NDST1, LEMD2, GAB2, NOP2, PHGDH, PLA2G4A, RDX, ENTREP2,
YAE1, ARHGAP31, AACS, ZDHHC9, ATAD3A, ANXA2P2, PLPP3, TFB2M, WDR43, NT5C1A, ADSS2, APPBP2, MAP1A, TSPAN5, TMEM65, CALM2, LATS1, EPB41L1, ZDHHC18, DCAF1, CCL2, PTPN2, CD164, DENR, MKRN4P,
IST1, ANXA3, AFAP1L2, NOTUM, INHBA, DSG2, NEK6, PHF10, RTN4, SMAD3, LAMB2, MARK3, RIOK3, RAB2A, ITGB1, TPCN2, SPTLC2, ATAD3B, ARHGEF3, LONP1, CSNK1G3, LDHB, SAMD11, DPYSL3, MAST4,
DYRK2, ERICH2, CPSF1, FADS1, URB1, RAB22A, IGFBP2, LUZP2, MGAT5, ZFAND3, LRRC8C, TAOK1, KMT2B, EIF3A, GTF2F2, PLAUR, ERBIN, MIF4GD, EIF2AK3, APAF1, EXOSC1, SOD3, ARHGEF40, ANXA7, PSMD2,
CYP26B1, SLC35F6, BAHCC1, TNK2, ZBTB7C, TJP1, PCOLCE2, ABCA1, CBLL2, RTN3, ALDH1L2, NUFIP2

Gene list: PMC7566571-supp 075176.120 Supplemental Tables.xlsx-Supplemental Table S9-Genes UP In Mir140 KO Mice 1894
Study: PMC7566571
